Organism: Homo sapiens
Source: Enrichr library ARCHS4 Kinases Coexp
Set type: genes whose expression correlates most with the named gene across public RNA-seq samples
Resource: http://amp.pharm.mssm.edu/archs4

Genes (299):
MRPL51, SESN3, PPP2CB, RPL23AP95, MED23, SPAST, YTHDC2, AC096775.2, IGLJ2, HOXB4, MIER3, C12orf42, GAB1, PLEKHF2, RP11-989E6.13, SMARCA5, XPO1, YOD1, STK17A, LNX2, UBN1, BRWD3, SUZ12, NIFKP3, NUP153,
QSER1, AC113404.1, ZFP91, RP11-697E2.9, RP11-407P15.1, RP11-777B9.1, SEMA3D, EIF3J, CEACAMP3, EEF1B2P5, AGAP7P, BPNT2, PRAMENP, SRP19, TSKS, FAM27E2, RP11-448G4.2, C1orf21, WDFY1, NUP54, RNF138, SNAP29, ZNF34, AGAP1, RP11-294C11.5,
RPRD1B, CDCA4P1, SASS6, PPIAP26, CSRNP2, PGAP1, SUCO, RP11-802O23.4, CH17-124M20.1, FTLP14, B3GNT2, TASOR2, PUS7L, VBP1, PABIR2, TMEM163, SEPTIN14P2, TOP2B, HTR6, CYP2D8P, IQCB2P, AGGF1P8, CDC23, MAP7, RPL9P30,
ECT2, CNIH3, ZNF625, PAIP1, PABPC1L2A, MAP2K4P1, FIGN, GOLGA2P8, CTD-2026D20.3, CAND1, SPIN2A, RPSAP23, STK38L, KMO, NAP1L1, LONRF1, CCNT2, LCOR, TRA2B, DESI2, CEP192, RPS26, SELENOI, SLC39A10, TCERG1,
DLAT, EEF1DP5, SIN3A, TRPC5OS, COPS2, HACD3, FAM220A, TSLIG3B, BIN2, ZNF749, RP5-1059H15.1, ADAM28, RP11-350O14.18, SEPTIN14P8, CCDC91, GTF2A1, TMEM245, WEE1, RAB40B, RPL26P3, TSGA10, IPO5, TIPE1, RP11-507K13.6, SNX25,
NUDT21, INTS8, VN1R82P, CTD-2353N24.1, ZNF143, GATA4, GOLPH3, EFCAB10, PHIP, FCER1A, AP3S1, HNRNPDL, IRF2BPL, UFL1, ZNF721, ARL5B, RWDD4, RP1-319M7.2, CD160, RANBP2, E2F6, AC005281.1, SEMA4B, METTL2A, URI1,
FAM120A, RP11-206F17.2, KLHL8, AC019181.3, ARID4B, TBC1D30, MDN1, MRPL3, SPRED1, CHCHD5, RP11-561C5.4, ATP5F1AP2, CUL3, ANGPTL1, RP11-624J6.2, RP11-15G8.1, MAPK6, CFAP299, CDK12, TOMM20, PPHLN1, KRT8P31, ZNF23, STRBP, CDC37L1,
PPP1R12A, NPM1P52, IGLV8-61, PLAA, KRT8P33, RP3-391O22.1, CTR9, SEC14L4, SMIM13, SETX, ZDHHC20, SPIN2B, AKAP11, RBM26, PPP1R2P6, RP11-211A18.1, TPT1P11, TAF4B, FBXO22, SNX29P1, AK7, POM121L4P, SCML2, YPEL5P2, OMA1,
LMBR1, RP11-209M4.1, CDYL, RAB5CP1, C9orf40, CCNC, TOPBP1, RAP2C, RP11-598P20.3, AC068522.4, ESRP1, ANKRD17, OR7A17, SEPTIN12, UBXN7, GNPAT, KDM5B, HSF2, OR2H2, CDKN1B, MEIG1, IL22, XKR6, PHRF1, HELQ,
PRKCI, C19orf33, RP11-304F15.5, STK24, AC138517.4, PCDHB12, SLC38A1, ARHGAP24, MAP4K5, GINS3, ACBD3, MINPP1, GID8, GNA13, TUBA4A, GPBP1L1, MPV17L, RP11-465N4.2, ELAVL2, AC111155.1, C15orf61, ZNF761, RP11-1348G14.6, CNTNAP5, NEMP2,
BTN2A3P, RP11-849H4.2, SPATA6, RP11-404P21.9, COPA, SRRM4, PRP4K, UBA2, BPTF, LRRC40, SPDYE12, EXOC4, GS1-309P15.4, TENM1, KATNA1, B3GALNT1P1, PSIP1, CTD-3236F5.1, EIF2AK4, RYK, RP5-1132H15.3, KDM6A, CTC-554D6.1, CEBPZ, BMS1P15,
TMPRSS11CP, HMGB1, ATAD2B, SETD2, CALML4, SIGMAR1, TAOK1, KRT26, DCUN1D1, METTL24, UBE2G1, LRIT3, TRIML1, ACACA, VN2R19P, RP1-4G17.5, WAPL, CEP83, CATSPERE, MAP3K2, LUZP6, ZNF195, CAPRIN1, PTGER4

Set: CDK8 human kinase ARCHS4 coexpression
